# spermatozoon

Organism: Homo sapiens
Source: Enrichr library Tissue Protein Expression from ProteomicsDB
Set type: proteins with high abundance in a cell line or tissue by mass spectrometry
Resource: https://www.proteomicsdb.org/

Genes (301):
AAT1, ACSBG2, ACSM1, ACTL7A, ACTL9, ACTRT2, ACTRT3, ADAM29, ADAM30, ADIG, AGBL5, AGPAT5, AHSA2P, AJUBA, AK7, AK8, ALG9, ANTXRL, APH1B, AQP5, ARMC12, ASH1L, ATG9A, ATP1A3, ATP1A4,
ATXN3L, BMAL1, BPIFA2, BPIFA3, BRI3, BSPH1, BUB1, C10orf62, C19orf18, C8orf74, CABCOCO1, CABYR, CAMK4, CATSPERB, CATSPERD, CBX8, CCDC63, CCDC73, CCIN, CENPA, CETN1, CFAP157, CFAP161, CFAP251, CFAP263,
CFAP299, CFAP52, CFAP65, CFAP68, CFAP70, CHCT1, CIMAP1A, CIMIP2C, CLPSL1, CLXN, COIL, COX18, CREBRF, CRIPT, CRISP1, CRISP2, CST2, CST5, CT47A1, CTTNBP2, CXorf65, CYB5D1, CYLC1, CYLC2, DCDC2C,
DDI1, DEFB104A, DEFB106A, DEFB132, DEMA1, DMTF1, DNAH10, DNAH2, DNAH3, DNAI3, DNAJB13, DNAJB6, DNAJB8, DNALI1, DPEP3, DRC3, DRC4, DSPP, DYDC1, DYNLRB2, DYNLT2, EDDM3A, EFCAB10, EFCAB5, EFCAB6,
EFCAB9, EFHB, EFHC1, EFHC2, ELSPBP1, ENKUR, FAM170A, FAM174A, FAM187B, FAM221B, FAM24A, FAM24B, FMNL3, FNDC8, FSCN3, FSD1L, G6PC3, GARIN3, GARIN5B, GARIN6, GJA8, GLIPR1L1, GLIPR1L2, GRIN3B, GSTCD,
GSTO2, H1-7, HSFY1, HYCC2, IFT57, IMMP1L, IQCF1, IQCF5, IQCN, IQUB, IRGC, IZUMO1, KCNU1, KLHL10, KLK2, KLK7, KRT72, LCN15, LDHAL6B, LEMD1, LENG1, LRRC23, LRRC37A3, LYPD4, LYPD5,
LYRM1, MAML1, MARCHF10, MIIP, MLF1, MMEL1, MORN5, MOSPD3, MUC7, MUCL1, MYCBPAP, MYCN, NDUFC2, NFATC3, NLRP11, NME5, NME8, NT5C1B, NUAK1, OAZ3, ODAD2, ODAD4, OR1E3, OR2L13, OTUB2,
PACRG, PAEP, PAIP2B, PATE2, PATE3, PATE4, PDHA2, PEMT, PENK, PEX11G, PHF7, PIGN, PLA2G2A, PLCZ1, PLGRKT, PMFBP1, POC1B, PPEF1, PPIL6, PROCA1, PRSS21, PRSS37, PRSS54, PSEN1, PSMA8,
QRICH2, RBFOX2, REG3G, RNASE13, RNASE7, RNF138, RNF139, ROPN1L, RRAGB, RRAGD, RSPH1, RSPH14, RSPH3, RSPH6A, RSPH9, SEC61A2, SEPTIN12, SERINC3, SERPINB7, SLC25A2, SLC25A32, SLC26A8, SLC2A14, SLC44A5, SLC9B1,
SLCO6A1, SLFNL1, SMCP, SPACA7, SPACA9, SPAG16, SPAG4, SPAG8, SPAM1, SPATA18, SPATA19, SPATA3, SPATA31F1, SPATA31J1, SPATA6, SPATC1, SPEM1, SPEM2, SPMAP2, SPMIP4, STK33, SUN5, SYCP2, SYNGR4, TBC1D21,
TBX20, TEKT1, TEKT2, TEKT3, TEKT4, TEKT5, TEKTIP1, TEKTL1, TEX101, TEX11, TEX29, TMCO5A, TMEM167B, TMEM17, TMEM191C, TMEM209, TMEM239, TMEM38B, TMEM50B, TMEM53, TMEM89, TMPRSS9, TNS4, TPTE, TRIM36,
TRIM42, TRIML1, TRMU, TRO, TSKS, TSPAN16, TSSK2, TSSK4, TSSK6, TTC21A, TTC29, TXNDC2, UBXN11, VTI1A, WBP2NL, WDR74, WFDC11, WFDC8, WFDC9, ZDHHC24, ZDHHC3, ZMYND12, ZMYND15, ZNF605, ZPBP2,
ZSWIM1
